# resistance to chemicals: decreased (putrescine)

Organism: Saccharomyces cerevisiae S288C
Source: Saccharomyces Genome Database phenotype annotations

Genes whose perturbation gives this phenotype (4):
- AGP2 (Agp2p): overexpression, classical genetics, overexpression decreases resistance to putrescine cytotoxicity PMID:15855155
- QDR2 (cation transporter): null, classical genetics PMID:21148207
- TPO1 (polyamine transporter TPO1): null, classical genetics, magnesium-limited synthetic medium PMID:9920864
- END3 (End3p): null, classical genetics, marked increase in sensitivity to toxic levels of putrescine PMID:15855155

Parent terms: is a resistance to chemicals: decreased
